Compounds and their targets, Probes & Drugs
Organism: Homo sapiens

PD190594: SCN9A (biochemical pActivity 7.54)
PD191235: SCN9A (biochemical pActivity 7.54)
PD190971: SCN9A (biochemical pActivity 7.55)
PD190960: SCN9A (biochemical pActivity 7.55; cellular pActivity 7.55)
PD192007: SCN9A (biochemical pActivity 7.55; cellular pActivity 7.55)
PD191738: SCN9A (biochemical pActivity 7.55; cellular pActivity 7.55); SCN5A (biochemical pActivity 6.85; cellular pActivity 6.85)
PD189693: SCN9A (biochemical pActivity 7.57)
PD190828: SCN9A (biochemical pActivity 7.57)
PD191234: SCN9A (biochemical pActivity 7.57)
PD191098: SCN9A (biochemical pActivity 7.59)
PD191973: SCN9A (biochemical pActivity 7.59; cellular pActivity 7.58); SCN5A (biochemical pActivity 5.43; cellular pActivity 5.43)
PD190591: SCN9A (biochemical pActivity 7.6)
PD190592: SCN9A (biochemical pActivity 7.6)
PD190593: SCN9A (biochemical pActivity 7.6)
PD190699: SCN9A (biochemical pActivity 7.6)
PD190700: SCN9A (biochemical pActivity 7.6)
PD190825: SCN9A (biochemical pActivity 7.6)
PD190826: SCN9A (biochemical pActivity 7.6)
PD190827: SCN9A (biochemical pActivity 7.6)
PD190969: SCN9A (biochemical pActivity 7.6)
PD190970: SCN9A (biochemical pActivity 7.6)
PD191441: SCN9A (biochemical pActivity 7.62)
PD191997: SCN9A (biochemical pActivity 7.62; cellular pActivity 7.62)
PD189294: SCN9A (biochemical pActivity 7.64)
PD190698: SCN9A (biochemical pActivity 7.64)
PD190967: SCN9A (biochemical pActivity 7.64)
PD190968: SCN9A (biochemical pActivity 7.64)
PD191681: SCN9A (biochemical pActivity 7.64; cellular pActivity 7.64)
PD192084: SCN9A (biochemical pActivity 7.64; cellular pActivity 7.64)
PD189306: SCN9A (biochemical pActivity 7.66)
PD190597: SCN9A (biochemical pActivity 7.66)
PD190833: SCN9A (biochemical pActivity 7.66)
PD190836: SCN9A (biochemical pActivity 7.66)
PD190975: SCN9A (biochemical pActivity 7.66)
PD191102: SCN9A (biochemical pActivity 7.66)
PD191233: SCN9A (biochemical pActivity 7.66)
PD191338: SCN9A (biochemical pActivity 7.66)
PD191339: SCN9A (biochemical pActivity 7.66)
PD191446: SCN9A (biochemical pActivity 7.66)
PD190832: SCN9A (biochemical pActivity 7.68)
